# s1p1

Organism: Homo sapiens
Source: Harmonizome dataset GeneRIF Biological Term Annotations
Set type: biological term
Association: gene-biological term associations from literature-supported statements describing functions of genes
Measurement: association by literature curation

Genes (37):
SGPL1 KDR APOM S1PR1 ICAM1 MCL1 BCL2L11 PIK3C2A TLR4 ERP29 CAV1 SPHK1 CXCR4 S1PR3 MAPK1 CCN2 CXCL12 SPHK2 SHC1 PREX1 CD69 ACTN1 MAPK3 S1PR5 IFNB1
FGF2 S1PR2 IGFBP3 PRKACA CTTN CD34 BCL2 RAC1 F2RL1 AKT1 CCN1 TIAM1
